# lysine-tRNA ligase activity

Organism: Xenopus tropicalis
Source: Gene Ontology annotations
Aspect: molecular function
Evidence codes: IBA biological aspect of ancestor; IEA electronic annotation

Catalysis of the reaction: ATP + L-lysine + tRNA(Lys) = AMP + diphosphate + L-lysyl-tRNA(Lys).

Genes annotated directly (1):
- kars1 (lysyl-tRNA synthetase 1): enables, IEA; IBA

Identifier: GO:0004824
Synonyms: lysyl-tRNA synthetase activity
Parent terms: is a aminoacyl-tRNA ligase activity
